# digestive system development

Organism: Rattus norvegicus
Source: Gene Ontology annotations
Aspect: biological process
Evidence codes: IEA electronic annotation; IEP expression pattern; ISO sequence orthology

The process whose specific outcome is the progression of the digestive system over time, from its formation to the mature structure. The digestive system is the entire structure in which digestion takes place. Digestion is all of the physical, chemical, and biochemical processes carried out by multicellular organisms to break down ingested nutrients into components that may be easily absorbed and directed into metabolism.

Genes annotated directly (2):
- Gip (gastric inhibitory polypeptide): involved in, IEP PMID:8674860
- Hip1r (huntingtin interacting protein 1 related): involved in, IEA; ISO

Genes annotated directly: acts upstream of or within, ISO (8):
Cela1 Nodal Barx1 Cdkn1c Wdpcp Pitx2 Nkx3-2 Wdr19

Further genes annotated to more specific terms (181):
Megf8, Ednrb, Il6st, Smad3, Percc1, Mir203, Xbp1, Npr2, Sav1, Tigar, Oxtr, Sct, Wls, Nat2, Mixl1, Smad2, Ovol2, Tmigd1, Tgfbr1, Nkx2-3, Fabp1, Id2, Gli2, Tcf7, Ccdc39,
Igf2, Vangl2, Rcbtb2, Tgfb2, Ccdc40, Srp54a, Dicer1, Pdgfra, Tcf21, Dchs2, Igf1r, Reln, Sox10, Yipf6, Fat4, Alx4, Ckmt1, Mir7-1, Ihh, Chd8, Lgr4, Tgfb1, Hoxd13, Cfc1, Kcnq1,
Sfrp5, Reg1a, Arx, Hmgcs2, Kit, Cyp1a1, Ctnnb1, Nts, Dnaaf1, Stra6, Arg2, Nipbl, Cdx2, Cobl, Mir7-2, Crkl, Slc4a2, Il18, Chrd, Fgfr3, Rarres2, Tk1, Cdkn1a, Sfrp2, Ccnb1,
Cd36, Thra, Myocd, Ptf1a, Nfe2l2, Notch1, Myb, Rxra, Nkx2-6, Stx2, Ext1, Aldh1a2, Cdh1, Acvr2b, Hif1a, Otc, Nkx2-2, Tnf, Cckbr, Wnt5a, Dnaaf19, Agr2, Pkd1, Tyms, Rarb,
Six2, Hoxa13, Ephb3, Col3a1, Tp73, LOC134486712, Sall1, Shh, Hrh2, Foxe1, Cbfa2t2, Cps1, Cd36l1, Vps52, Nckap1, Aldh1a1, Hoxa5, Sfrp1, Ptk6, Igf1, Hnf1b, Zic3, Gata6, Foxf2, Nr1h4,
Dab1, Hlx, Prdm1, Dact1, Ep300, Filip1l, Spdef, Src, Nphp3, Egfr, Sox17, Shox2, Sox11, Dchs1, Bcl2, Cldn18, Pcsk5, Pdx1, Nr1h3, Smo, Epb41l5, Nr5a2, Muc4, Ascl1, Ada,
Pdgfa, Pkdcc, Tcf7l2, Klf5, Insr, Si, Gli3, Fgf9, Wnt11, Yap1, Ugt1a1, Tp63, Asl, Clmp, Foxf1, Cdx4, Pdgfc, Ass1, Foxp4, Casp1, Rb1, Fgf10, Muc19, C1galt1, Tgfbr2,
Reg3b, Gata5, Tgfb3, Fgfr2, Ift172, Gata4

Identifier: GO:0055123
Parent terms: is a system development; is a animal gross anatomical part developmental process
Child terms with annotated genes: exocrine pancreas development (11); digestive tract development (175)
